Organism: Homo sapiens
Source: Probes & Drugs

Targets (6):
- ALDH1A1 (aldehyde dehydrogenase 1 family member A1): biochemical pActivity 4.45
- GAA (alpha glucosidase): biochemical pActivity 4.4
- HPGD (15-hydroxyprostaglandin dehydrogenase): biochemical pActivity 4.55
- KDM4E (lysine demethylase 4E): biochemical pActivity 4.6
- LMNA (lamin A/C): biochemical pActivity 4.5
- MAPT (microtubule associated protein tau): biochemical pActivity 4.55

Compound: WAY-343867
